Organism: Rattus norvegicus
Source: Alliance of Genome Resources disease annotations
Evidence codes: IEA electronic annotation

Associated genes (10):
- Snrpb (small nuclear ribonucleoprotein polypeptides B and B1): implicated via orthology, IEA based on SNRPB (Hsa)
- Fas (Fas cell surface death receptor): marker via orthology, IEA based on FAS (Hsa)
- RT1-Db2 (RT1 class II, locus Db2): implicated via orthology, IEA based on HLA-DRB1 (Hsa)
- Snrpc (small nuclear ribonucleoprotein polypeptide C): implicated via orthology, IEA based on SNRPC (Hsa)
- RT1-Db1 (RT1 class II, locus Db1): implicated via orthology, IEA based on HLA-DRB1 (Hsa)
- Ifng (interferon gamma): marker via orthology, IEA based on IFNG (Hsa)
- Snrnp70 (small nuclear ribonucleoprotein U1 subunit 70): implicated via orthology, IEA based on SNP1 (Sce)
- Snrpc-ps3 (small nuclear ribonucleoprotein polypeptide C, pseudogene 3): implicated via orthology, IEA based on SNRPC (Hsa)
- Tnf (tumor necrosis factor): marker via orthology, IEA based on TNF (Hsa)
- Fbn1 (fibrillin 1): implicated via orthology, IEA based on FBN1 (Hsa)

Disease: mixed connective tissue disease
A collagen disease that is considered an overlap of three diseases, systemic lupus erythematosus, scleroderma, and polymyositis with very high titers of circulating antinuclear antibody to a ribonucleoprotein antigen.
Identifier: DOID:3492
Synonyms: connective tissue disease overlap syndrome; MCTD; mixed collagen vascular disease; Sharp Syndrome
Parent terms: is a autoimmune disease of musculoskeletal system; is a syndrome; is a primary immunodeficiency disease; is a collagen disease
